# potassium ion transmembrane transport (GO:0071805)

Organism: Mus musculus
Source: miEAA, GO Annotations indirect mature

microRNAs (150):
- mmu-miR-431-5p
- mmu-let-7b-5p
- mmu-miR-5124a
- mmu-miR-466p-5p
- mmu-miR-363-5p
- mmu-miR-665-3p
- mmu-miR-1955-3p
- mmu-miR-362-5p
- mmu-miR-323-3p
- mmu-miR-590-5p
- mmu-miR-377-3p
- mmu-miR-292a-5p
- mmu-miR-376c-3p
- mmu-miR-9-5p
- mmu-miR-466b-3p
- mmu-miR-33-5p
- mmu-miR-26a-5p
- mmu-miR-1983
- mmu-miR-3065-5p
- mmu-miR-547-3p
- mmu-miR-190a-5p
- mmu-miR-3110-3p
- mmu-miR-669m-3p
- mmu-miR-185-5p
- mmu-miR-221-3p
- mmu-miR-466i-3p
- mmu-miR-3473b
- mmu-miR-129-2-3p
- mmu-miR-5125
- mmu-miR-298-5p
- mmu-miR-684
- mmu-miR-466i-5p
- mmu-miR-706
- mmu-miR-1954
- mmu-miR-3470b
- mmu-miR-1187
- mmu-miR-466p-3p
- mmu-miR-223-3p
- mmu-miR-466l-5p
- mmu-miR-21a-5p
- mmu-miR-329-3p
- mmu-miR-1896
- mmu-miR-758-3p
- mmu-miR-669b-5p
- mmu-miR-126a-5p
- mmu-miR-3094-5p
- mmu-miR-466n-5p
- mmu-miR-466d-5p
- mmu-miR-466o-3p
- mmu-miR-137-3p
- mmu-miR-361-5p
- mmu-miR-181a-5p
- mmu-miR-669g
- mmu-miR-412-3p
- mmu-miR-1198-5p
- mmu-miR-297b-5p
- mmu-miR-136-5p
- mmu-miR-466f-3p
- mmu-miR-1981-5p
- mmu-miR-19b-3p
- mmu-miR-3473a
- mmu-miR-466k
- mmu-miR-30e-5p
- mmu-miR-488-3p
- mmu-miR-324-3p
- mmu-miR-883a-3p
- mmu-miR-301b-3p
- mmu-miR-338-3p
- mmu-miR-511-3p
- mmu-miR-3105-5p
- mmu-miR-466c-3p
- mmu-miR-466q
- mmu-miR-873a-5p
- mmu-miR-590-3p
- mmu-miR-743a-3p
- mmu-miR-10a-5p
- mmu-miR-194-5p
- mmu-miR-1931
- mmu-miR-1897-5p
- mmu-miR-331-5p
- mmu-miR-698-3p
- mmu-miR-686
- mmu-miR-544-5p
- mmu-miR-1912-5p
- mmu-miR-3074-1-3p
- mmu-miR-804
- mmu-miR-5101
- mmu-miR-149-5p
- mmu-miR-541-5p
- mmu-miR-15a-5p
- mmu-miR-362-3p
- mmu-miR-882
- mmu-miR-290a-5p
- mmu-miR-140-5p
- mmu-miR-5127
- mmu-miR-17-5p
- mmu-miR-129-1-3p
- mmu-miR-24-3p
- mmu-miR-3064-5p
- mmu-miR-3473c
- mmu-miR-342-3p
- mmu-miR-3110-5p
- mmu-miR-297a-5p
- mmu-miR-543-3p
- mmu-miR-709
- mmu-miR-425-5p
- mmu-miR-669c-3p
- mmu-miR-365-3p
- mmu-miR-3085-3p
- mmu-miR-466a-5p
- mmu-miR-324-5p
- mmu-miR-199a-5p
- mmu-miR-1199-5p
- mmu-miR-150-5p
- mmu-miR-582-5p
- mmu-miR-124-3p
- mmu-miR-1195
- mmu-miR-1971
- mmu-miR-340-5p
- mmu-miR-883b-3p
- mmu-miR-222-3p
- mmu-miR-7b-5p
- mmu-miR-343
- mmu-miR-455-3p
- mmu-miR-3089-5p
- mmu-miR-466m-3p
- mmu-miR-1928
- mmu-miR-712-5p
- mmu-miR-339-5p
- mmu-miR-466e-5p
- mmu-miR-760-5p
- mmu-miR-592-5p
- mmu-miR-133a-3p
- mmu-miR-3097-5p
- mmu-miR-467f
- mmu-miR-10b-5p
- mmu-miR-297c-5p
- mmu-miR-669e-5p
- mmu-miR-34b-5p
- mmu-miR-5135
- mmu-miR-1943-5p
- mmu-miR-743b-3p
- mmu-miR-1894-5p
- mmu-miR-335-3p
- mmu-miR-679-3p
- mmu-miR-3083-5p
- mmu-miR-741-3p
- mmu-miR-876-5p
- mmu-miR-532-3p
- mmu-miR-129-5p
